Organism: Mus musculus
Source: TISSUES (Jensen lab), knowledge channel; confidence from 1 to 5
Aspect: BrendaTissueOBO

Genes annotated directly (1):
- Galnt6 (polypeptide N-acetylgalactosaminyltransferase 6): confidence 4, UniProtKB-RC

Term: gastric adenocarcinoma cell
A cell of any of a group of common stomach cancers, usually located in the antrum; it may present as a bulky mass with central ulceration invading the wall, a mass that narrows the antral lumen, a polypoid lesion, or a tumor that spreads superficially over the mucosal surface. It is common in Japan, Chile, Iceland, and Finland but the incidence is decreasing in North America and elsewhere. There may be links to certain dietary substances such as nitrosamines and benzpyrene.
Identifier: BTO:0000036
Parent terms: is a gastric cancer cell; is a adenocarcinoma cell
